# galanin-activated signaling pathway

Organism: Gallus gallus
Source: Gene Ontology annotations
Aspect: biological process
Evidence codes: IBA biological aspect of ancestor; IEA electronic annotation

The series of molecular signals generated as a consequence of the peptide neurotransmitter galanin binding to a cell surface receptor.

Genes annotated directly (2):
- GALR2 (galanin receptor 2): involved in, IBA; IEA
- GALR3 (galanin receptor 3): involved in, IBA

Identifier: GO:0090663
Synonyms: galanin-activated signalling pathway
Parent terms: is a neuropeptide signaling pathway
